# ALAD

Organism: Homo sapiens
Source: miEAA, miRTarBase mature

microRNAs (7):
hsa-miR-6504-3p, hsa-miR-4272, hsa-miR-8063, hsa-miR-4698, hsa-miR-556-3p, hsa-miR-142-3p, hsa-miR-19b-3p
